# congenital disorder of glycosylation

Organism: Mus musculus
Source: Alliance of Genome Resources disease annotations
Evidence codes: IEA electronic annotation; TAS traceable author statement

A carbohydrate metabolic disorder that involves deficient or defective glycosylation of a variety of tissue proteins and/or lipids.

Associated genes (8):
- Alg3 (ALG3 alpha-1,3- mannosyltransferase): implicated via orthology, IEA based on ALG3 (Sce)
- Pmm2 (phosphomannomutase 2): implicated via orthology, IEA based on PMM2 (Hsa)
- B4galt1 (UDP-Gal:betaGlcNAc beta 1,4- galactosyltransferase, polypeptide 1): implicated via orthology, IEA based on B4GALT1 (Hsa)
- Ogt (O-linked N-acetylglucosamine (GlcNAc) transferase (UDP-N-acetylglucosamine:polypeptide-N-acetylglucosaminyl transferase)): implicated, TAS (Ogt<em1Dvaa>) PMID:38566589
- Agl (amylo-1,6-glucosidase, 4-alpha-glucanotransferase): implicated via orthology, IEA based on agl-1 (Cel)
- Alg1 (ALG1 chitobiosyldiphosphodolichol beta-mannosyltransferase): implicated via orthology, IEA based on ALG1 (Sce)
- Atp6ap2 (ATPase, H+ transporting, lysosomal accessory protein 2): implicated via orthology, IEA based on ATP6AP2 (Dme)
- Nus1 (NUS1 dehydrodolichyl diphosphate synthase subunit): implicated via orthology, IEA based on NUS1 (Sce)

Further genes annotated to more specific terms (60):
- Alg11 (ALG11 alpha-1,2-mannosyltransferase)
- Alg12 (ALG12 alpha-1,6-mannosyltransferase)
- Alg13 (asparagine-linked glycosylation 13)
- Alg2 (ALG2 alpha-1,3/1,6-mannosyltransferase)
- Alg5 (ALG5 dolichyl-phosphate beta-glucosyltransferase)
- Alg6 (ALG6 alpha-1,3-glucosyltransferase)
- Alg8 (ALG8 alpha-1,3-glucosyltransferase)
- Alg9 (ALG9 alpha-1,2-mannosyltransferase)
- Atp6ap1 (ATPase, H+ transporting, lysosomal accessory protein 1)
- Cad (carbamoyl-phosphate synthetase 2, aspartate transcarbamylase, and dihydroorotase)
- Caml (calcium modulating ligand)
- Cog1 (component of oligomeric golgi complex 1)
- Cog2 (component of oligomeric golgi complex 2)
- Cog3 (component of oligomeric golgi complex 3)
- Cog4 (component of oligomeric golgi complex 4)
- Cog5 (component of oligomeric golgi complex 5)
- Cog6 (component of oligomeric golgi complex 6)
- Cog7 (component of oligomeric golgi complex 7)
- Cog8 (component of oligomeric golgi complex 8)
- Ctns (cystinosis, nephropathic)
- Ddost (dolichyl-di-phosphooligosaccharide-protein glycotransferase)
- Dhrsx (dehydrogenase/reductase X linked)
- Dolk (dolichol kinase)
- Dpagt1 (dolichyl-phosphate N-acetylglucosaminephosphotransferase 1)
- Dpm1 (dolichyl-phosphate mannosyltransferase subunit 1, catalytic)
- Dpm2 (dolichyl-phosphate mannosyltransferase subunit 2, regulatory)
- Dpm3 (dolichyl-phosphate mannosyltransferase polypeptide 3)
- Edem3 (ER degradation enhancer, mannosidase alpha-like 3)
- Galnt2 (polypeptide N-acetylgalactosaminyltransferase 2)
- Get4 (golgi to ER traffic protein 4)
- Gmds (GDP-mannose 4, 6-dehydratase)
- Gmppa (GDP-mannose pyrophosphorylase A)
- Igf1 (insulin-like growth factor 1)
- Igf2 (insulin-like growth factor 2)
- Igfals (insulin-like growth factor binding protein, acid labile subunit)
- Igfbp3 (insulin-like growth factor binding protein 3)
- Magt1 (magnesium transporter 1)
- Man2b2 (mannosidase 2, alpha B2)
- Mgat2 (mannoside acetylglucosaminyltransferase 2)
- Mogs (mannosyl-oligosaccharide glucosidase)
- Mpdu1 (mannose-P-dolichol utilization defect 1)
- Mpi (mannose phosphate isomerase)
- Pgm1 (phosphoglucomutase 1)
- Pgm5 (phosphoglucomutase 5)
- Pmm1 (phosphomannomutase 1)
- Rft1 (RFT1 homolog)
- Slc35a1 (solute carrier family 35 (CMP-sialic acid transporter), member 1)
- Slc35a2 (solute carrier family 35 (UDP-galactose transporter), member A2)
- Slc35c1 (solute carrier family 35, member C1)
- Slc37a4 (solute carrier family 37 (glucose-6-phosphate transporter), member 4)
- Slc39a8 (solute carrier family 39 (metal ion transporter), member 8)
- Srd5a3 (steroid 5 alpha-reductase 3)
- Ssr4 (signal sequence receptor, delta)
- Stt3a (STT3, subunit of the oligosaccharyltransferase complex, homolog A (S. cerevisiae))
- Stt3b (STT3, subunit of the oligosaccharyltransferase complex, homolog B (S. cerevisiae))
- Stx5a (syntaxin 5A)
- Tmem165 (transmembrane protein 165)
- Uggt1 (UDP-glucose glycoprotein glucosyltransferase 1)
- Vma12 (vacuolar ATPase assembly factor VMA12)
- Vma22 (vacuolar ATPase assembly factor VMA22)

Identifier: DOID:5212
Synonyms: carbohydrate-deficient glycoprotein syndrome; carbohydrate-deficient glycoprotein syndromes; congenital disorders of glycosylation
Parent terms: is a physical disorder; is a carbohydrate metabolic disorder
Child terms with annotated genes: congenital disorder of glycosylation type I (35); congenital disorder of glycosylation type II (29); developmental and epileptic encephalopathy 50 (1); alacrima, achalasia, and impaired intellectual development syndrome (1)
